purine ribonucleotide transport
Rattus norvegicus, Gene Ontology annotations

The directed movement of a purine ribonucleotide, any compound consisting of a purine ribonucleoside (a purine organic base attached to a ribose sugar) esterified with (ortho)phosphate, into, out of or within a cell.

Identifier: GO:0015868
Parent terms: is a purine nucleotide transport; is a carbohydrate derivative transport
Child terms with annotated genes: ADP transport (13); ATP transport (24); 3'-phosphoadenosine 5'-phosphosulfate transport (2); cAMP transport (2); cGMP transport (1); AMP transport (2); cyclic-GMP-AMP transmembrane import across plasma membrane (7); 5'-adenylyl sulfate transmembrane transport (2)
Aspect: biological process
Evidence codes: IDA direct assay

Genes annotated directly (1):
- Gjb1 (gap junction protein, beta 1): involved in, IDA PMID:12119284

Further genes annotated to more specific terms (36):
- Calhm3 (calcium homeostasis modulator 3)
- Slc19a1 (solute carrier family 19 member 1)
- P2rx7 (purinergic receptor P2X 7)
- Slc25a25 (solute carrier family 25 member 25)
- Lrrc8e (leucine rich repeat containing 8 VRAC subunit E)
- Abcc5 (ATP binding cassette subfamily C member 5)
- Slc35b3 (solute carrier family 35 member B3)
- Slc25a31 (solute carrier family 25 member 31)
- Cd47 (Cd47 molecule)
- Slc25a41 (solute carrier family 25, member 41)
- Lrrc8b (leucine rich repeat containing 8 VRAC subunit B)
- Panx1 (Pannexin 1)
- Ankh (ANKH inorganic pyrophosphate transport regulator)
- Gja1 (gap junction protein, alpha 1)
- Calhm6 (calcium homeostasis modulator family member 6)
- Lrrc8a (leucine rich repeat containing 8 VRAC subunit A)
- Slc25a4 (solute carrier family 25 member 4)
- Calhm1 (calcium homeostasis modulator 1)
- Lrrc8c (leucine rich repeat containing 8 VRAC subunit C)
- Slc17a9 (solute carrier family 17 member 9)
- Abcc6 (ATP binding cassette subfamily C member 6)
- Shoc2 (SHOC2 leucine-rich repeat scaffold protein)
- Slc25a42 (solute carrier family 25, member 42)
- Adcy10 (adenylate cyclase 10)
- Abcc4 (ATP binding cassette subfamily C member 4)
- Slc25a5l1 (solute carrier family 25 member 5 like 1)
- Slc25a24 (solute carrier family 25 member 24)
- Slc25a54 (solute carrier family 25, member 54)
- Calhm2 (calcium homeostasis modulator family member 2)
- Trpv4 (transient receptor potential cation channel, subfamily V, member 4)
- Slc25a17 (solute carrier family 25 member 17)
- Slc25a5 (solute carrier family 25 member 5)
- Slc35b1 (solute carrier family 35, member B1)
- Slc35b2 (solute carrier family 35 member B2)
- Slc46a2 (solute carrier family 46, member 2)
- Slc25a23 (solute carrier family 25 member 23)
